# alopecia

Organism: Saccharomyces cerevisiae S288C
Source: Alliance of Genome Resources disease annotations
Evidence codes: IEA electronic annotation

A hypotrichosis that is characterized by a loss of hair from the head or body.

Associated genes (4):
- SPE1 (ornithine decarboxylase SPE1): implicated via orthology, IEA based on ODC1 (Hsa)
- TYE7 (Tye7p): implicated via orthology, IEA based on SREBF1 (Hsa)
- YVC1 (Yvc1p): implicated via orthology, IEA based on Trpv3 (Rno)
- ZPR1 (zinc finger-containing protein ZPR1): implicated via orthology, IEA based on ZPR1 (Hsa)

Further genes annotated to more specific terms (12):
ECM5, ERG7, FMS1, GIS1, GLC7, JHD2, NMA111, NOP4, PTP1, RPD3, RPH1, VPS1

Identifier: DOID:987
Synonyms: AGA1; alopecia cicatrisata; alopecia cicatrisatas; androgenetic alopecia 1; Baldness; Female Pattern Baldness
Parent terms: is a hypotrichosis; is a Anatomical Pathological Conditions
Child terms with annotated genes: atrichia with papular lesions (1); autosomal recessive cerebral arteriopathy with subcortical infarcts and leukoencephalopathy 2 (1); alopecia-mental retardation syndrome (1); loose anagen hair syndrome (1); alopecia, neurologic defects, and endocrinopathy syndrome (1); alopecia areata (8)
